Organism: Homo sapiens
Source: Harmonizome dataset DGIdb Drug Targets 2026
Set type: drug
Association: protein-drug associations by data aggregation and curation
Measurement: association by data aggregation

Genes (10):
- CSNK1G3 (casein kinase 1 gamma 3)
- ADORA2B (adenosine A2b receptor)
- PLK3 (polo like kinase 3)
- IRAK1 (interleukin 1 receptor associated kinase 1)
- PLK4 (polo like kinase 4)
- RPS6KA3 (ribosomal protein S6 kinase A3)
- ADORA1 (adenosine A1 receptor)
- ADORA3 (adenosine A3 receptor)
- ADORA2A (adenosine A2a receptor)
- CDK2 (cyclin dependent kinase 2)

Gene list: CVT-6883
Link: https://dgidb.org/results?searchType=drug&searchTerms=CVT-6883
